# protein import into peroxisome membrane

Organism: Aspergillus nidulans FGSC A4
Source: Gene Ontology annotations
Aspect: biological process
Evidence codes: IBA biological aspect of ancestor; ISO sequence orthology

The targeting of proteins into the peroxisomal membrane. The process is not well understood, but both signals and mechanism differ from those involved in peroxisomal matrix protein import.

Genes annotated directly (2):
- pex19 (putative peroxisomal membrane protein receptor Pex19): involved in, IBA | acts upstream of or within, ISO PMID:16978390
- ANIA_02281 (protein pexC): involved in, IBA

Identifier: GO:0045046
Synonyms: peroxisome membrane protein import; protein transport into peroxisome membrane
Parent terms: is a intracellular protein transport; is a peroxisomal membrane transport; is a protein localization to membrane; is a protein localization to peroxisome; is a establishment of protein localization to peroxisome; is a establishment of protein localization to membrane
